Gene set: Kawasaki syndrome
Species: Homo sapiens
Database: Enrichr library Rare Diseases AutoRIF Gene Lists
Set type: genes associated with a disease
Resource: https://amp.pharm.mssm.edu/geneshot/

Genes (115):
CD4, KDR, NLRP3, MPO, CCL17, RHO, CRP, ORAI1, HGF, GAL, KY, RETN, COIL, CASP1, TLR2, MMP9, POMC, GAN, CAD, SRC, CCR5, CEACAM5, CD40, PALM, CD14,
TNF, HLA-DRB1, TEC, SMAD3, PTCRA, HLA-A, DBI, VWF, IDE, IL10, HMGB1, ADM, CASP3, EGFR, CD19, APOE, S100A12, TG, ABO, ANG, FASLG, ITPKC, TTPA, FAS, FCGR3A,
S100A9, BLK, IL6, CD68, NOS2, IL17C, BCR, SAG, PTEN, KIT, MAL, CA2, CD34, CCR2, CAPS, TRPM2, VEGFA, FCGR3B, TLR9, REN, MKI67, NOD1, MPI, APOB, HP,
FCGR2A, BAD, CALCA, TPO, TF, TGFBR2, C3, VIP, S100A8, ARC, COL4A5, MICA, CD69, CCL2, ITCH, TGFB1, CIC, CTLA4, MYD88, GPI, HAMP, IL18, POLE, BAX, FGF23,
GCA, ICAM1, ACE, FOS, MIF, NODAL, NOTO, NMS, IL1B, ODAM, HLA-C, HLA-B, TLR4, FOXP3, TGFB2
